microRNA set: KRTAP5-7
Species: Homo sapiens
Database: miEAA, miRTarBase mature

microRNAs (1):
hsa-miR-26b-5p
